Ventral anterior-lateral complex of the thalamus
Mus musculus (genes given as human orthologs), Harmonizome dataset Allen Brain Atlas Adult Mouse Brain Tissue Gene Expression Profiles

Set type: tissue
Association: gene-tissue associations by differential expression of gene across tissues
Measurement: gene expression by in situ hybridization

High expression (797):
LAMP2, SNAPC5, FANCL, ZNF585A, LEF1, TFDP2, ZFAT, MYO5A, CRYBG1, FHDC1, CRYBB3, VSIG8, ATP2A2, MCU, CEND1, TBC1D25, ADARB2, PEAK1, ZDHHC11, SECISBP2L, EXTL3, GJC1, UROS, FRYL, SAMD5,
MIEF2, PRKCD, XYLT2, TAS2R13, EHBP1, PLGRKT, PRSS37, LENG9, PPP2R5D, HYCC2, MPHOSPH9, RAMP3, APBB2, F2R, ARHGAP28, EML3, EPO, HEXIM1, SIAH1, SLC35E2B, IFNB1, GPR107, PPP4R4, OGG1, KHDC4,
RETREG1, IAH1, ZSCAN21, GDF11, NSMF, MEFV, SH3D19, GABRB2, RAB37, SPTLC2, SYNJ2, SOCS6, FAM110B, RAB4A, OAS2, ADARB1, PPARD, LHFPL6, KAT14, IGF1R, TLCD4, SMIM20, PTPN4, IYD, OR4E2,
RORA, IFT57, CPLX1, MST1, TMEM131, ERO1B, IL1B, PTPN3, ORC4, ATXN7L2, YBEY, TMEM167B, LIG4, MGST3, B4GALT5, PLEKHG1, TMEM258, GLIPR2, TRDMT1, ABHD12B, IRS2, SLC25A37, GPR12, RHOU, SASH1,
KDM3B, TENT4B, ALDH3B1, MRGBP, PRKD1, KLHL11, DNAAF19, COL6A6, GDPD5, MEOX2, GADL1, MB21D2, PCCB, FABP1, ORC2, LRTM2, MYH13, PARP2, KCNQ3, RNF220, TP63, TFCP2L1, VANGL1, CLDN14, PPM1H,
KCNC2, LOXL4, IRAG1, CNKSR1, DEPDC5, GSS, SYT9, ENAH, FGF17, NEIL2, PALS2, GCDH, ANKRD22, CORO1B, MEDAG, TMEM163, OLR1, PLCB4, ESYT2, CBX4, MYBPH, WDR44, GBE1, CLVS1, NDUFA10,
CLMN, GRM1, CADM4, ANAPC7, AVPI1, ITGAE, ZSCAN5B, PCP4, MRGPRD, AFAP1, MECP2, C11orf87, PHLPP1, PAQR8, LMNTD2, CLMB, CNNM1, AMOTL1, FAR2, ARL5C, SCN2B, FRAS1, HUS1B, TBX19, SHISAL1,
LYPD8, ENO3, CACNA1C, TIMM10B, RTTN, RASL11A, RAB3C, CHRNA4, PDZD8, PTPN7, EML1, HESX1, TTLL7, ALX4, OGFRL1, C1orf174, COLGALT2, GGT7, CAPN10, MRPS9, GALNT17, CCDC136, ARL3, FAM163A, ZBTB38,
FZD6, CHEK2, RGS16, TPGS2, MRPL51, FLNB, WTAP, GARRE1, NRL, RIT1, UFL1, ZNF385B, TLN2, SHC3, SACK1C, GPAT2, AKR1E2, RCAN2, FAM20C, TEKT5, FBXO9, PPP2R2D, SCAI, RHOB, TEX38,
MYLK4, ATP5F1D, TFEB, INPP5D, PCNP, PALM2AKAP2, SERPINA10, TXNDC8, CNKSR3, GABBR2, FN3K, ABCF1, SCUBE2, RORB, POLR1E, ODAM, IQCE, MGAT5, CNTN4, RAP1GDS1, CGAS, OPLAH, KCNJ12, CFTR, GALNT9,
ZMAT4, DLST, UBE2W, CCM2, INPP4B, HTT, RBBP9, FAM185A, SENP8, ADGRF5, CDYL, HAGH, RRAD, NUDT1, CBX8, TPGS1, SDK2, EVA1B, GLYAT, SEMA4B, IFIT2, PAX1, FADS6, DSG3, KLHDC9,
BLTP3B, ADAMTS15, CKB, SULT1C2, NRIP3, ATP10A, TAFA4, ATRX, ACTRT2, NUDT4, PYCR2, TSPAN11, ADPGK, ZNF707, TTC19, CENPC, ARSA, LCN12, PUSL1, PDP1, TM7SF2, SLC41A2, PRSS27, LRRTM1, SLC24A2,
LOXL3, ANKRD34C, ACAD11, SLC1A1, GABRA4, ATP11C, ADGRA1, NOPCHAP1, ZNF558, BOD1L1, SIK3, ATG9A, NIN, MYO5C, HOMER2, NDUFS4, NTNG1, RRP9, ARL14EP, THEM5, SAYSD1, GABRD, AKR1C4, GPRC6A, TAGAP,
BTBD2, PROM2, AGER, FIGN, KCNJ9, CCDC81, HSD17B1, FPGS, SEC14L4, MEGF9, HRH3, ADAMTS19, BOK, MYO1B, PRDX5, TSPAN14, GOT2, FRMD4A, NARF, NCEH1, MTMR1, P2RX4, ASPSCR1, ATF4, MIF4GD,
C16orf96, FES, OPN3, PRKCH, PXMP4, OXSR1, WRAP73, SPON1, SLITRK6, DGKI, ARSJ, ALPI, CAMK1D, ST6GALNAC1, LTB4R, DDAH1, ADRB1, LCN8, RCC2, C6orf163, CLK3, NGF, SIGLECL1, ZNF235, DLGAP4,
TIMM23, UNKL, ANGPT2, VCF1, B9D1, ENTREP1, RAP1GAP, MS4A2, AWAT2, MMGT1, WNT3, CYP46A1, MRPS28, AKAP10, NCBP3, HIRA, FUNDC2, LENG1, PKD2, TEPSIN, ZNF217, MARS2, SORCS3, CWH43, REPS2,
MICAL2, TAB3, HR, LOC101929327, C11orf52, SLC16A3, TRPM5, NOG, NCAPD3, SETD7, ZNF804A, POLR1G, CHRNB2, SACK1E, MBIP, FYB2, ZFYVE21, ZSCAN12, ANKLE1, USP13, PPIF, CYP17A1, OSBPL5, ATP1B1, FSCN1,
GPC1, DCLK2, NR2F1, FH, PPP2CB, GEMIN7, MCCC2, ZNF704, SYT6, ZNF592, SPOCK3, SLC15A5, FUT9, TSEN34, LMCD1, SEL1L3, HYCC1, MMP15, EPN3, SRXN1, NHLH2, BMERB1, FGF9, ABCC5, PMVK,
TRIM17, UNC45A, MARCO, NICN1, COXFA4L2, KCNA4, DRD3, KCNJ2, GALR2, RBFOX1, MTMR7, TRPM6, RASSF3, SLC45A1, BCL7C, EEF2KMT, PRDM15, AGPAT5, TAF1, PSTPIP1, SNAP23, COXFA4L3, NANS, MLF2, SVOPL,
PHKA2, RBM45, IL15RA, GSTO2, KITLG, CDKL5, RWDD3, SERGEF, PAXX, OSBPL3, RASGEF1B, TRIM54, CLCF1, MPND, MED17, UBE2G1, APOM, SLC39A2, VWC2, TBC1D14, IRF8, RIMS3, GKN2, GBA2, PPP1CB,
OTOA, BICDL1, CORO2A, NEK1, KCNK15, PURG, TEX56P, NHERF1, MNAT1, CCDC134, ABCA3, ACVR2B, TM9SF3, FCRL5, NFE2L3, CECR2, ZNF18, KAT2B, REEP2, BCOR, ACSL3, POLB, RIPPLY2, CACNG5, ASAP2,
RGS7, NDUFS3, PPP1R9B, CATSPERZ, RASSF10, FBXO48, MANBA, CREG1, SEPTIN10, CTHRC1, INPP5A, TSGA13, PLEKHA3, SNX9, PDE7B, SLITRK3, MSX2, REEP1, RAB11A, AGFG1, MARCHF10, RGS8, AP5B1, CSTA, TRMT61A,
FGD3, AUNIP, FOXD2, WDR91, FSTL4, WDR5, CTNNB1, PTPN23, SIRT1, SLFN12L, TBC1D2B, RELL1, ISG20, XAF1, ANXA6, GHRL, AQP2, ZDHHC22, RELCH, PPM1L, RMI1, PDHA1, TXNRD1, PPP2R5E, TSG101,
WFDC9, SEMA6A, ZFAND6, ARID5A, ATXN7L3, CHCHD3, MLEC, HMMR, PHF21A, TRIM39, GRK5, CLEC4M, BSN, DHX36, FMC1, CHP2, YEATS2, NUDT19, VGLL1, IL23A, TXN2, DNAH8, MSRB1, MOB1A, MFAP3L,
LRRN2, TSPAN33, SMAD1, CERCAM, BMPER, PHACTR4, MAP6, PROX1, TRIM6-TRIM34, DDX41, IFI35, GTF2IRD1, MGST2, DYNC2I1, ZNF423, NKAPD1, TOP1, CCDC125, TMEM102, CDC42EP2, CFAP119, ARHGEF2, MCF2, OPA3, PLPP4,
DDX52, CTNNBIP1, CFAP107, MRPL3, HAAO, GABRR1, POLR2F, RHOBTB3, RANBP17, RTN4RL1, ZNF383, NFASC, PCDHA1, DDHD1, RAB6B, PLEKHA8, AGTPBP1, NT5C3B, DDA1, USP15, NSMCE2, PCDHB3, ZBTB43, SLC11A1, MRPL34,
TNFRSF11A, CENPK, MADD, CRYGD, NECAB3, NCF4, SLC10A1, ORAI3, CACNB2, GAST, WNK2, SLC4A9, APOBEC4, EFNA4, TRPM2, SKIC8, FAM174A, ZNF143, ARCN1, CDK2, PHRF1, DFFB, AAR2, ITGB1BP1, BORCS8,
SPATA33, GRB14, CORIN, LIF, GJB4, ADAM11, VDAC1, SLFN5, STRAP, INCA1, PAPPA2, CHD9, SLC45A4, NT5DC3, SPTAN1, GRID2IP, CDK16, CSGALNACT1, FREY1, TXLNA, SLC36A2, CCDC116, ERC1, UBA3, APC,
WIPI1, ARHGAP44, LYRM4, LARS2, GATA5, ZAP70, MOSPD2, RAD23A, SHANK3, GDPD1, FAM221A, CD3D, CDNF, ZNF688, SESN2, POLR3H, NEURL2, CKAP4, RIIAD1, LSM12, TGDS, RBMS1, SPTSSB, TGFB1, ZNF407,
PDHX, NR1D1, PMM1, RITA1, MAP3K5, NTMT1, NANOS3, USF1, UGT2B17, OXCT1, SMPX, SERBP1, PPP4R1, GPR4, IL10, REV1, RGP1, ANKRD27, INPP5J, CACNA1G, CMPK1, HSF2BP, ERICH6B, NDOR1, DAGLA,
NHLRC3, NKAIN1, TMEM41A, AGMO, CPA2, IGSF9B, OR10V1, LRCH1, WAC, TNNT1, TRPC3, GRK3, ERCC4, ZNF226, DDX21, TIAM1, NR3C1, FAM228B, TFF1, TYK2, FGF16, GTSF1, TIPARP, ZCRB1, CTNND1,
TCF7L2, GTF2H3, PPARGC1A, ELMO1, RAD54L2, GPR55, FAM227B, SNX25, MB, KPNA2, ATG4B, SYTL3, TINF2, PCDHB11, L1CAM, RREB1, ACTR5, HSD17B14, TMC3, RIOX1, OR6K2, AUTS2

Low expression (601):
CDKL4, NSMCE1, CCDC171, CTDSPL, SCGB3A1, TOR1A, EIF3K, WSCD2, STOM, AFDN, TMEM109, ZFYVE26, PGGHG, NEURL1, CDH9, RAPGEF4, PRSS12, CTSK, ARHGAP33, CCR8, SYN3, GDF2, ASPHD2, SLC39A6, RPS12,
BIK, STX19, C12orf43, BORCS5, HPS4, ATP10B, BEST2, MPP4, CACNA1E, TRDN, PPIL1, DAB1, TRPC5, PLK5, PABPC4, XTBD1, NGEF, SARDH, C1orf21, STAG1, RPS10, GPR85, NMU, CASP8, ERP29,
ACAT2, DTD2, MARCHF4, RPS19, FAM90A1, GOLGA7B, ZMIZ1, GOLPH3L, HCN1, DLGAP2, RELN, MLC1, EPB41L1, PRRX1, SLC35G1, USB1, LACC1, IL24, CCN4, CROCC, BCAS2, TBC1D8B, CRISPLD1, LDOC1, AQR,
PSMD12, LAMA3, DDX6, WASHC1, NME8, PPP1R14D, PENK, NTN3, MMP17, BRD8, COL6A1, BCL2L10, GMIP, CNR1, RHBDL3, MIDEAS, GSE1, GCNT2, MPPED2, SMAGP, TLR1, CLDND1, AP1G2, GCAT, ATP8A1,
GPRIN1, PHYHIPL, SLC9A9, HAO2, H3C15, SSBP2, GLG1, RYR2, SH3RF3, INTS8, ME2, TMEM97, IFT46, TRIQK, CHERP, MRPS18C, CHST15, AADACL4, TLR6, NUFIP1, LMNB2, TMEM185B, IL1RAPL2, DPAGT1, GTF2A2,
RAB3B, TAGLN2, ERAP1, ZFAND2B, REX1BD, TRIR, EML5, TMEM219, DSC3, B3GNT2, FBN1, MMD2, SP110, RCL1, COG5, RUNDC3B, LMAN2L, LAYN, PARM1, HUS1, PLCXD3, ADORA2B, SLC47A1, SFRP1, KANSL1L,
IGFBP6, CATSPERD, CCL22, GBP2, CHMP2A, HDAC10, PRDM14, ADGRA3, COL19A1, SLC6A14, GASK1B, RBBP8, ENSA, MOB3B, HM13, OTOG, GPR26, FUNDC1, SLC7A14, MAN1A1, BRMS1, CACYBP, NEGR1, INSM2, FXYD6,
RNF41, TBL1X, PTN, CUL4B, SLC22A25, EXOC6, USP46, STX1B, HSPB1, WFIKKN1, MS4A3, ETFB, TSR3, CRIPTO, BPIFA3, EIF4ENIF1, UNC13D, C2CD4A, SRGAP3, IGSF21, OR2T8, FAIM, G6PC1, PKNOX2, TMCO1,
CACUL1, CBLC, ADCYAP1R1, IL2RB, CADPS2, LRPAP1, CNTF, VAV2, ABCB4, TSPYL5, ITFG1, TMEM131L, ACKR1, LZTFL1, COIL, CADM1, SOAT2, ZFP82, RABL3, ZNF697, KCNU1, PGC, OPHN1, GARIN5A, HPCA,
GSDMA, CNOT4, ALCAM, PELI3, ACTR3, IQSEC3, DNAJC17, SERPINI1, MAP2K1, PPP6R1, DCAF4, TESK1, SORL1, NLGN2, SCRG1, HMGCS2, NHS, ACVR2A, EPHX1, PEX11B, TRPC7, LSM2, GMPPB, UBE2C, TGM4,
INHBC, STPG4, GORASP1, RPS7, VPS26B, RNPS1, RSPO3, ZNF711, PAGR1, COL9A2, SPNS2, TBC1D1, NXN, PSD, SLC5A11, KDM8, BMP5, DLG1, PRDM16, UBR1, RTP1, SLC5A7, ACSM3, PDZRN3, CLEC4G,
PEX26, CTBP2, SLC26A8, TLE4, NT5C1A, ASXL3, LAMTOR1, ANO9, CUBN, MBOAT7, ISLR, STARD7, PYGB, SLC52A2, POU5F1, CMIP, MEST, SLA, OCSTAMP, RPRM, C8orf34, PFKFB3, PSME1, RHOQ, FREM2,
PRKAA2, GALNT2, LOC728392, SSPOP, LAIR1, GPR171, C1GALT1, NFXL1, PCDHGA1, HSPA14, RRM2B, SEPTIN6, MRPL11, MPP2, STXBP5L, PFKFB4, BCR, NCAM2, RWDD2B, RPS26, ADCY2, GMPPA, TRIML1, C1QTNF3, FIGNL1,
UCHL5, ARL5B, ARL5A, TSC1, TAF9B, TLE3, LYPD1, SLC22A17, ABL1, UBE2G2, KIFC1, CPNE6, B4GALT6, TMEM128, PIEZO2, CIC, PRELP, NPTX1, PRMT2, TIMM8B, C1QTNF9B, LRRC55, TIMD4, ELK4, CDX2,
PALS1, EID2B, SAMSN1, KCNV2, RADIL, VPS36, KRT7, VAMP4, ARL4A, SLC35D4, GABRG2, ALDH4A1, IL25, DKK3, KCNT1, TMPRSS6, DGKD, CLN8, SPHKAP, RAB26, SH3BP5, FBXL19, KLHL31, ZBTB10, PCGF3,
DYTN, DCBLD1, CSTF2T, EGFL6, SDR42E1, RFX3, POLR2D, IDO1, PIM2, IGFBPL1, RAB43, STK3, STAC2, PTBP3, BCL2A1, GSTM4, RPS15A, TBX10, FASLG, IMPA2, GABRA6, GCK, MROH6, SNX17, ATF5,
AQP7, RPRD1B, RASGEF1A, NEU2, FOSL2, ELFN1, BCL6, ORMDL3, PHYHIP, SNRNP200, TLE1, SPEF2, TCHHL1, USP11, VGLL4, DPM2, PCDHGA3, MKRN2OS, PAK6, POLR3G, OCLN, MNT, TAP2, MAST2, KLHDC8B,
PCDHGB3, RMND5B, TCF12, RIPPLY3, GABRB3, HUNK, ACTL6B, RCAN1, PGRMC2, SLC35E3, GBP5, ALG1, HS6ST2, PTPRU, ANXA4, C3, EXO5, TRAM2, TRERF1, TFAP2B, LRRC8B, ADGRL2, LUM, SMURF2, PPP1R9A,
BOLL, PGGT1B, SSBP3, AP3B1, PHC2, FBLN5, LRP1, MSGN1, FOXP4, PGRMC1, LMNA, FAM227A, TERF2IP, RC3H1, CNTNAP4, CASTOR2, POLD3, PCGF6, CDC26, ABHD5, PLD3, KCNC4, GMFB, CCDC154, CDKN2C,
TOPORS, KRTAP13-2, FLRT3, ROBO4, FASN, CXCL10, TTLL4, ATP13A3, MCM3AP, RPP25, CYP4F8, DLG2, CYB5B, NAPEPLD, NDN, FOSL1, SF3A3, FSCN3, APLP1, TRMT6, GTF2H2, CATSPER1, MYBBP1A, COL6A2, CDKN2B,
WFIKKN2, WDHD1, SMOC1, TRPC4, SOX14, ABI2, CXCR1, COQ4, MAP2K2, AMER3, MRPL40, CEP192, LHX9, FADS2, TAS2R40, IRGM, BRF1, TMEM248, MTHFD2, HOXD8, NDST4, ANAPC13, PYGO1, BTRC, HPS1,
LRRC8E, KIT, NFATC4, TTC38, TMEM234, TNFRSF13C, USP51, ZNF483, ZDBF2, CCL2, TSPAN31, OOSP2, WFDC8, IL16, LAMP5, AFF4, SLAIN2, CDC7, RAB34, NTRK2, CENPN, MYLIP, CXorf66, PALM, SLAMF9,
GMDS, ARMC8, MEAF6, MAP9, SSH2, OXA1L, P3H1, SP6, AMBN, TFRC, SH2D7, SPPL2C, CABP7, TAAR2, TRHDE, ACTN1, TST, SLC25A20, NWD2, CHL1, TTLL12, PLCB3, PRR9, CFI, MFSD2B,
FGF1, WIZ, ARF3, USP36, SERPINB7, SLC39A9, DHRS7, NEK2, MAPRE1, TRAM1L1, RPL5, GORASP2, ZNF518A, MTSS2, ZMYM4, UBQLN3, SCG3, SGPP1, UGT1A1, ZBTB11, SLC25A14, NFIL3, GTSF1L, ITGB5, SPX,
KIAA0753
